gel phase of interstitial matrix
Macaca mulatta, Gene Ontology annotations

Hydrogel filling the interstitial extracellular matrix space. Composed of proteoglycans such as hyaluronan and lectin-binding proteoglycans, SPOCK proteoglycans and small leucin-rich proteoglycan (SLRP).

Identifier: GO:0140150
Parent terms: is a external encapsulating structure; part of interstitial matrix
Aspect: cellular component
Evidence codes: IEA electronic annotation

Genes annotated directly (6):
- CHADL (chondroadherin like): is active in, IEA | located in, IEA
- HAPLN1 (hyaluronan and proteoglycan link protein 1): is active in, IEA | located in, IEA
- HAPLN2 (hyaluronan and proteoglycan link protein 2): is active in, IEA | located in, IEA
- HAPLN3 (hyaluronan and proteoglycan link protein 3): located in, IEA | is active in, IEA
- IMPG1 (interphotoreceptor matrix proteoglycan 1): is active in, IEA
- IMPG2 (interphotoreceptor matrix proteoglycan 2): is active in, IEA

Genes annotated directly: located in, IEA (19):
- ACAN (aggrecan)
- ASPN (asporin)
- BCAN (brevican)
- BGN (biglycan)
- DCN (decorin)
- ECM2 (extracellular matrix protein 2)
- EPYC (epiphycan)
- HAPLN4 (hyaluronan and proteoglycan link protein 4)
- NCAN (neurocan)
- NYX (nyctalopin)
- OGN (osteoglycin)
- OMD (osteomodulin)
- OPTC (opticin)
- PODN (podocan)
- SPOCK1 (SPARC (osteonectin), cwcv and kazal like domains proteoglycan 1)
- SPOCK2 (SPARC (osteonectin), cwcv and kazal like domains proteoglycan 2)
- SPOCK3 (SPARC (osteonectin), cwcv and kazal like domains proteoglycan 3)
- TSKU (tsukushi, small leucine rich proteoglycan)
- VCAN (versican)
